CTD-2031P19.5
Homo sapiens, miEAA, NPInter mature

microRNAs (4):
hsa-miR-3167 hsa-miR-6893-3p hsa-miR-15b-5p hsa-miR-151a-3p
